Organism: Homo sapiens
Source: Alliance of Genome Resources disease annotations
Evidence codes: IAGP association of genotype and phenotype; IDA direct assay; IEA electronic annotation; IEP expression pattern; IMP mutant phenotype

Associated genes (56):
- ADIPOQ (adiponectin, C1Q and collagen domain containing): marker, IEP PMID:18849144
- AGER (advanced glycosylation end-product specific receptor): marker, IEP PMID:21939913
- AGT (angiotensinogen): implicated, IAGP PMID:20717043
- ALPI (alkaline phosphatase, intestinal): implicated, IAGP PMID:29567797
- ANG (angiogenin): marker, IEP PMID:20629092
- ANKZF1 (ankyrin repeat and zinc finger peptidyl tRNA hydrolase 1): implicated via orthology, IEA based on VMS1 (Sce)
- ANO6 (anoctamin 6): implicated, IAGP PMID:23308121
- B2M (beta-2-microglobulin): implicated, IMP PMID:20015205
- CD40LG (CD40 ligand): implicated via orthology, IEA based on Cd40lg (Mmu)
- CRP (C-reactive protein): implicated, IDA PMID:22483567
- EPB41 (erythrocyte membrane protein band 4.1): implicated via orthology, IEA based on cora (Dme)
- EPB41L1 (erythrocyte membrane protein band 4.1 like 1): implicated via orthology, IEA based on cora (Dme)
- EPB41L2 (erythrocyte membrane protein band 4.1 like 2): implicated via orthology, IEA based on cora (Dme)
- EPB41L3 (erythrocyte membrane protein band 4.1 like 3): implicated via orthology, IEA based on cora (Dme)
- ESR2 (estrogen receptor 2): implicated via orthology, IEA based on Esr2 (Rno)
- FGF23 (fibroblast growth factor 23): marker, IEP PMID:22551310
- GSTM1 (glutathione S-transferase mu 1): implicated, IAGP PMID:21243434
- GSTT1 (glutathione S-transferase theta 1): implicated, IAGP PMID:21243434
- HPGD (15-hydroxyprostaglandin dehydrogenase): marker, IEP PMID:16195422
- HSPA5 (heat shock protein family A (Hsp70) member 5): marker, IEP PMID:21864296
- ICAM1 (intercellular adhesion molecule 1): implicated, IAGP PMID:15638228
- IGF2 (insulin like growth factor 2): marker via orthology, IEA based on Igf2 (Rno) | marker, IEP PMID:12548059
- IGFBP3 (insulin like growth factor binding protein 3): implicated, IAGP PMID:15844718
- IL10 (interleukin 10): implicated, IAGP PMID:27468578 | implicated via orthology, IEA based on Il10 (Mmu)
- IL16 (interleukin 16): implicated via orthology, IEA based on bbg (Dme)
- IL1RN (interleukin 1 receptor antagonist): implicated, IMP PMID:12184521
- IL2 (interleukin 2): implicated via orthology, IEA based on Il2 (Mmu)
- IL21R (interleukin 21 receptor): marker, IEP PMID:19322899
- IL2RA (interleukin 2 receptor subunit alpha): implicated via orthology, IEA based on Il2ra (Mmu)
- IL33 (interleukin 33): implicated, IDA PMID:24491821
- IL37 (interleukin 37): implicated, IAGP
- KLKB1 (kallikrein B1): implicated via orthology, IEA based on Klkb1 (Rno)
- LTF (lactotransferrin): marker, IEP PMID:9791051
- MAP3K7 (mitogen-activated protein kinase kinase kinase 7): implicated via orthology, IEA based on Map3k7 (Mmu)
- MST1 (macrophage stimulating 1): implicated via orthology, IEA based on mst1 (Dre)
- MST1L (macrophage stimulating 1 like (pseudogene)): implicated via orthology, IEA based on mst1 (Dre)
- MTHFR (methylenetetrahydrofolate reductase): implicated, IAGP PMID:17111197
- MUC2 (mucin 2, oligomeric mucus/gel-forming): implicated via orthology, IEA based on Muc2 (Mmu)
- NFIL3 (nuclear factor, interleukin 3 regulated): implicated via orthology, IEA based on Nfil3 (Mmu)
- NOS2 (nitric oxide synthase 2): marker via orthology, IEA based on Nos2 (Rno)
- NPSR1 (neuropeptide S receptor 1): implicated, IAGP PMID:17854592
- PDGFB (platelet derived growth factor subunit B): marker, IEP PMID:11780721
- PDZD2 (PDZ domain containing 2): implicated via orthology, IEA based on bbg (Dme)
- PIK3C3 (phosphatidylinositol 3-kinase catalytic subunit type 3): implicated via orthology, IEA based on pik3c3 (Dre)
- RAB11A (RAB11A, member RAS oncogene family): implicated via orthology, IEA based on Rab11 (Dme)
- RAB11B (RAB11B, member RAS oncogene family): implicated via orthology, IEA based on Rab11 (Dme)
- RUNX3 (RUNX family transcription factor 3): implicated via orthology, IEA based on Runx3 (Mmu)
- SLC11A1 (solute carrier family 11 member 1): implicated, IAGP PMID:21128323; IAGP PMID:16059695
- ST6GALNAC1 (ST6 N-acetylgalactosaminide alpha-2,6-sialyltransferase 1): implicated via orthology, IEA based on St6galnac1 (Mmu)
- STAT3 (signal transducer and activator of transcription 3): implicated via orthology, IEA based on Stat3 (Mmu)
- TGFB1 (transforming growth factor beta 1): implicated, IDA PMID:28891831; IAGP
- THEMIS (thymocyte selection associated): implicated via orthology, IEA based on Themis (Rno)
- TNF (tumor necrosis factor): implicated via orthology, IEA based on Tnf (Mmu)
- TPMT (thiopurine S-methyltransferase): marker, IEP PMID:17026564
- VEGFA (vascular endothelial growth factor A): marker, IEP PMID:23642997
- XBP1 (X-box binding protein 1): implicated via orthology, IEA based on Xbp1 (Mmu)

Shown not to apply (1):
- IL10 : not implicated, IAGP PMID:27468578

Further genes annotated to more specific terms (175):
SERPINE1, NFKBIA, DUOX2, ACSM3, RETN, CAT, F13A1, MBL2, GNAI2, CYP3A5, UGT1A1, BCL2, PBRM1, MTRR, BTNL2, MSH2, ATP5F1D, HTRA1, EPHB2, CXCR2, APLN, CCL2, FCGR3A, CXCL8, RHOA,
PRF1, ALOX12, TNFRSF1B, ARRB1, IRGM, MIF, PDGFRB, ADAM17, FOXP3, COL1A1, ADRB2, FCGR2A, CD40, CYP24A1, TNFRSF1A, PLAUR, RELA, TLR2, TAC1, HMGB1, TLR4, CA1, FGF7, IL1B, HNMT,
CRHR2, IKBKB, SLC6A14, ARG1, GC, VIP, CCR3, TNFSF15, ANXA1, IRF5, SLC22A5, EFS, FGA, FUT2, NOD2, PGF, HLA-DQB1, APOA4, HLA-B, CSF3, FAS, HAMP, NOS3, CXCR3, HMOX1,
PDGFRA, VIPR1, HLA-DPA1, ICOS, HSF1, JAK2, TLR3, UCN, MIR31, PTGS1, RHOC, SI, VCAM1, KDR, NFE2L2, FGF10, ABCB1, PTGS2, TNFAIP3, INAVA, RHOB, CLDN1, PIKFYVE, BMP6, CCL7,
TACR1, AKT1, SCNN1B, MKI67, BGLAP, MADCAM1, COL18A1, TFF1, BRINP3, THBD, IL17A, TACR2, HPR, SELP, SERPINA1, PPARGC1A, UCN2, GATA3, NPY, GPX1, ATG16L1, MAPK1, PON3, COL6A3, BPI,
IL10RB, MPO, MUC17, AQP7, SCNN1A, IL6, MMP9, EGFR, ATG16L2, IL10RA, MMP1, KCNMA1, IGF1R, TRPV1, HP, F2, ATP5F1A, HFE, CHRNA7, HAVCR1, LCT, SELL, MIR21, CARD8, CCL20,
CCR1, HSPA4, PTGER4, NTRK2, CHRFAM7A, IL17F, PTPN22, IL23R, GPX2, MAPK3, CHUK, NTRK1, MIR155, IFNG, ITGA4, OCLN, CXCR4, FASLG, CDKN1A, SOCS3, MMP2, CCKBR, ADRB3, PON1, LRRK2

Disease: inflammatory bowel disease
An intestinal disease characterized by inflammation located in all parts of digestive tract.
Identifier: DOID:0050589
Synonyms: inflammatory bowel diseases
Parent terms: is a gastroenteritis; is a intestinal disease
Child terms with annotated genes: colitis (154); inflammatory bowel disease 17 (1); inflammatory bowel disease 10 (2); inflammatory bowel disease 12 (1); inflammatory bowel disease 19 (1); inflammatory bowel disease 1 (1); inflammatory bowel disease 13 (1); inflammatory bowel disease 14 (1); inflammatory bowel disease 16 (1); inflammatory bowel disease 28 (1); inflammatory bowel disease 25 (1); inflammatory bowel disease 30 (1); inflammatory bowel disease 29 (1); Crohn's disease (74); Neonatal Inflammatory Skin and Bowel Disease (2)
